Organism: Xenopus laevis
Source: Alliance of Genome Resources disease annotations
Evidence codes: IEA electronic annotation

Associated genes (1):
- cacna1f.L (calcium channel, voltage-dependent, L type, alpha 1F subunit L homeolog): implicated via orthology, IEA based on CACNA1F (Hsa)

Disease: X-linked cone-rod dystrophy 3
A cone-rod dystrophy that has material basis in mutation in the CACNA1F gene on chromosome Xp11.
Identifier: DOID:0111007
Synonyms: CORDX3
Parent terms: is a cone-rod dystrophy; is a X-linked recessive disease
